HP_PERIVENTRICULAR_NODULAR_HETEROTOPIA
Homo sapiens, MSigDB 2026.2.Hs, Human Phenotype Ontology

Periventricular nodular heterotopia. Nodules of heterotopia along the ventricular walls. There can be a single nodule or a large number of nodules, they can exist on either or both sides of the brain at any point along the higher ventricle margins, they can be small or large, single or multiple. [http://www.wikidata.org/entity/Q90573458, PMID:22427329]

Exact source: HP:0032388

Members (19):
ADGRL1, ARF1, ARFGEF2, CPLANE1, DCHS1, ERMARD, FAT4, FLNA, INTS8, MAP1B, MSL2, NEDD4L, PRORP, RNU4-2, SNAPIN, VPS35L, ZMIZ1, ZNF292, ZSWIM6
